# Astro_58, allen brain

Organism: Homo sapiens
Source: Human Reference Atlas ASCT+B tables
Organ: allen brain
References: Siletti, Kimberly et al. 2022. "Transcriptomic diversity of cell types across the adult human brain." bioRxiv. https://doi.org/10.1101/2022.10.12.511898; https://doi.org/10.1101/2022.10.12.511898

Gene markers (3):
ID3, FGFR3, LINC00499

Located in: cerebral cortex
